Formation Of A Pool Of Free 40S Subunits R-HSA-72689
Homo sapiens, Enrichr library Reactome 2022

Set type: genes taking part in a curated pathway
Resource: https://reactome.org/download-data

Genes (98):
- EIF1AX (eukaryotic translation initiation factor 1A X-linked)
- EIF3A (eukaryotic translation initiation factor 3 subunit A)
- EIF3B (eukaryotic translation initiation factor 3 subunit B)
- EIF3C (eukaryotic translation initiation factor 3 subunit C)
- EIF3D (eukaryotic translation initiation factor 3 subunit D)
- EIF3E (eukaryotic translation initiation factor 3 subunit E)
- EIF3F (eukaryotic translation initiation factor 3 subunit F)
- EIF3G (eukaryotic translation initiation factor 3 subunit G)
- EIF3H (eukaryotic translation initiation factor 3 subunit H)
- EIF3I (eukaryotic translation initiation factor 3 subunit I)
- EIF3J (eukaryotic translation initiation factor 3 subunit J)
- EIF3K (eukaryotic translation initiation factor 3 subunit K)
- EIF3L (eukaryotic translation initiation factor 3 subunit L)
- EIF3M (eukaryotic translation initiation factor 3 subunit M)
- FAU (FAU ubiquitin like and ribosomal protein S30 fusion)
- MRPL13 (mitochondrial ribosomal protein L13)
- RPL10A (ribosomal protein L10a)
- RPL10L (ribosomal protein L10 like)
- RPL11 (ribosomal protein L11)
- RPL12 (ribosomal protein L12)
- RPL13A (ribosomal protein L13a)
- RPL14 (ribosomal protein L14)
- RPL15 (ribosomal protein L15)
- RPL18 (ribosomal protein L18)
- RPL18A (ribosomal protein L18a)
- RPL19 (ribosomal protein L19)
- RPL21 (ribosomal protein L21)
- RPL22 (ribosomal protein L22)
- RPL22L1 (ribosomal protein L22 like 1)
- RPL23 (ribosomal protein L23)
- RPL23A (ribosomal protein L23a)
- RPL26 (ribosomal protein L26)
- RPL26L1 (ribosomal protein L26 like 1)
- RPL27 (ribosomal protein L27)
- RPL27A (ribosomal protein L27a)
- RPL28 (ribosomal protein L28)
- RPL29 (ribosomal protein L29)
- RPL3 (ribosomal protein L3)
- RPL30 (ribosomal protein L30)
- RPL31 (ribosomal protein L31)
- RPL32 (ribosomal protein L32)
- RPL34 (ribosomal protein L34)
- RPL35 (ribosomal protein L35)
- RPL35A (ribosomal protein L35a)
- RPL36 (ribosomal protein L36)
- RPL36A (ribosomal protein L36a)
- RPL36AL (ribosomal protein L36a like)
- RPL37 (ribosomal protein L37)
- RPL37A (ribosomal protein L37a)
- RPL38 (ribosomal protein L38)
- RPL39 (ribosomal protein L39)
- RPL39L (ribosomal protein L39 like)
- RPL3L (ribosomal protein L3 like)
- RPL4 (ribosomal protein L4)
- RPL41 (ribosomal protein L41)
- RPL5 (ribosomal protein L5)
- RPL6 (ribosomal protein L6)
- RPL7 (ribosomal protein L7)
- RPL7A (ribosomal protein L7a)
- RPL8 (ribosomal protein L8)
- RPL9 (ribosomal protein L9)
- RPLP0 (ribosomal protein lateral stalk subunit P0)
- RPLP1 (ribosomal protein lateral stalk subunit P1)
- RPLP2 (ribosomal protein lateral stalk subunit P2)
- RPS10 (ribosomal protein S10)
- RPS11 (ribosomal protein S11)
- RPS12 (ribosomal protein S12)
- RPS13 (ribosomal protein S13)
- RPS14 (ribosomal protein S14)
- RPS15 (ribosomal protein S15)
- RPS15A (ribosomal protein S15a)
- RPS16 (ribosomal protein S16)
- RPS17 (ribosomal protein S17)
- RPS19 (ribosomal protein S19)
- RPS2 (ribosomal protein S2)
- RPS20 (ribosomal protein S20)
- RPS21 (ribosomal protein S21)
- RPS23 (ribosomal protein S23)
- RPS24 (ribosomal protein S24)
- RPS25 (ribosomal protein S25)
- RPS27 (ribosomal protein S27)
- RPS27A (ribosomal protein S27a)
- RPS27L (ribosomal protein S27 like)
- RPS28 (ribosomal protein S28)
- RPS29 (ribosomal protein S29)
- RPS3 (ribosomal protein S3)
- RPS3A (ribosomal protein S3A)
- RPS4X (ribosomal protein S4 X-linked)
- RPS4Y1 (ribosomal protein S4 Y-linked 1)
- RPS4Y2 (ribosomal protein S4 Y-linked 2)
- RPS5 (ribosomal protein S5)
- RPS6 (ribosomal protein S6)
- RPS7 (ribosomal protein S7)
- RPS8 (ribosomal protein S8)
- RPS9 (ribosomal protein S9)
- RPSA (ribosomal protein SA)
- RSL24D1 (ribosomal L24 domain containing 1)
- UBA52 (ubiquitin A-52 residue ribosomal protein fusion product 1)
